Organism: Homo sapiens
Source: miEAA, NPInter mature

microRNAs (7):
hsa-miR-5688, hsa-miR-140-3p, hsa-miR-425-5p, hsa-miR-3118, hsa-miR-34c-5p, hsa-miR-488-3p, hsa-miR-495-3p

microRNA set: NONHSAG035197
